# vitamin K biosynthetic process (GO:0042371)

Organism: Mus musculus
Source: miEAA, GO Annotations indirect mature

microRNAs (1):
mmu-miR-15a-5p
